Gene set: Amyloid beta and APP Intracellular Transport in Alzheimer Disease
Species: Homo sapiens
Database: Enrichr library Elsevier Pathway Collection
Set type: genes taking part in a curated pathway
Resource: http://www.transgene.ru/disease-pathways/

Genes (20):
SNX1 BACE1 RAB7A APP LRP1B LRP1 PICALM BIN1 RAB11A SPON1 VPS26A SORL1 SNX4 VPS26B APOE ABCA1 LRP8 SLC9A3 VPS29 VPS35
